Relations of Homo sapiens FRMPD2 in MSigDB transcription factor motif sets, through Pathway Commons

FRMPD2 has its expression controlled by CRX.